# ZNF649 (zinc finger protein 649)

Organism: Homo sapiens
Source: ChEA3 tissue library, heart
Content: genes co-expressed with the factor in samples of this tissue

Co-expressed genes (300):
STRBP, ZIK1, TTF2, FLVCR1, SINHCAF, DEPDC1B, ZNF195, BUB1B, MSH6, WDHD1, MTF2, PPAT, ZNF134, CD24, ZNF613, DLGAP5, ZNF93, KDM2B, SALL2, RCC2, SKA3, B3GALT5, E2F5, SEPTIN3, ESRP1,
ARHGAP19, SPAG5, MSH2, NCAPG2, NPM1, AUNIP, NDC1, TESMIN, CENPV, CENPH, CHEK2, ZNF525, POLD3, RMI2, BEND3, CEBPZ, SIRT1, FANCD2, XRCC5, ZNF614, ZNF695, FIRRM, CHEK1, DTNB, CSE1L,
ORC1, HAUS6, NUP205, HSP90AB1, PAICS, PRKX, PTMA, KDM1A, SEMA6A, KNOP1, CKS1B, FOXA3, CECR2, HMGB3, ZNF551, NELL2, SRSF7, NLN, DNA2, PLK4, SMC3, ZNF589, MCM6, SALL4, PSIP1,
RAB39A, MIS12, HELLS, NCAPG, MREG, RP5-862P8.2, BICD1, RP11-255H23.2, MASTL, PHF21B, KIF15, STIL, NKAIN1, CCNB2, ABHD17B, DSCC1, CDC25C, FANCI, MCM10, FBXO5, KIF5C, SUV39H2, CPSF3, GMPS, RAD54L,
DTL, ZGRF1, CENPU, CDC7, TET1, DRAXIN, CCDC77, POLA1, RFC3, RBM12, ZMYND8, NCAPH, CKAP5, NSUN7, CDC25A, NUDT10, CCNF, ALDH7A1, UNG, GABRQ, SNX5, ESRP2, CDCA5, CDCA7, CDC6,
FGFR4, GINS1, ZSCAN21, TOPBP1, LIN28A, PAK1, NLGN4X, ZNF391, KIF2C, RFWD3, SELENOV, ST8SIA3, PSPC1, BNIP3P17, MAP7, ZSCAN12, ARHGAP11A, HJURP, PASK, FRAT2, AUTS2, NUP50, LARS1, MCM8, FUBP1,
USP44, SIN3A, ZNF681, MED28, TLK2, SERINC5, LONRF1, CELSR3, ZNF43, TTI1, HNRNPU, KIF4A, DBF4, UGT3A2, DYDC2, USP9X, DLG3, MIS18BP1, TERF1, ZNF398, MAP3K9, MEX3C, MYCL, SET, UNC5D,
NUP155, PHLPP1, INAVA, L1TD1, TDP1, MBTD1, CEP72, CPAP, TRIM71, VASH2, BUB1, NUP160, EXO1, CCNC, KIF23, NVL, DDX18, JAKMIP2, OVOL2, CCNA2, NUP210, ZNF286A, MND1, SBK1, SECISBP2,
GINS2, BRIP1, DDIAS, PWWP2A, ADAT2, MIS18A, TXLNG, DDX11, TIMELESS, ANAPC1, NKX1-2, ZDHHC23, GLDC, CCDC138, ZNF85, FOXH1, ITPRIPL1, EXOSC9, ZMYM4, SACK1D, CPSF6, PRR14L, EXOSC3, LRRN1, EZH2,
HNRNPC, MYO19, NET1, SALL3, CCNB1, KIAA1958, CSTF1, TRMT11, VRTN, MTA3, REST, UMPS, NAT10, BUD13, RDM1, GPM6B, NUP153, NASP, PIMREG, SLC7A3, ZNF334, NOLC1, EXOSC10, SLC25A13, SFPQ,
GTF3C2, HMMR, TTK, TIAM2, TCF20, SEPHS1, XRN2, SOX11, PTPRZ1, ZNF138, CCT5, AP1M2, CBX1, UGT8, TSGA10IP, ZNF836, XKR7, WDR75, MTARC1, POU2F1, NMU, SYT6, TTLL6, FAM169A, TTLL4,
ZNF608, ZNF714, ZNF786, ZNF207, FBL, GRHL2, FAAH2, GRTP1, KDM6A, QSER1, EPHX3, KDF1, BORA, TCERG1, NEMP1, SCML2, WNK3, TOP2A, SASS6, TMPRSS2, KIF18A, ELOVL6, DHX57, CCNJ, OFD1
